Organism: Homo sapiens
Source: DSigDB
Evidence: kinase inhibitor profiling, Kinome Scan panel

Targets (35):
- ABL1 (ABL proto-oncogene 1, non-receptor tyrosine kinase): Kd 430.0 nM; Kd 940.0 nM; Kd 1000.0 nM; Kd 64.0 nM
- ABL2 (ABL proto-oncogene 2, non-receptor tyrosine kinase): Kd 950.0 nM
- AURKB (aurora kinase B): Kd 160.0 nM
- AURKC (aurora kinase C): Kd 150.0 nM
- AXL (AXL receptor tyrosine kinase): Kd 140.0 nM
- BLK (BLK proto-oncogene, Src family tyrosine kinase): Kd 120.0 nM
- CSF1R (colony stimulating factor 1 receptor): Kd 0.83 nM
- CSNK1E (casein kinase 1 epsilon): Kd 520.0 nM
- DDR1 (discoidin domain receptor tyrosine kinase 1): Kd 12.0 nM
- DDR2 (discoidin domain receptor tyrosine kinase 2): Kd 88.0 nM
- EPHB6 (EPH receptor B6): Kd 5.0 nM
- FLT1 (fms related receptor tyrosine kinase 1): Kd 130.0 nM
- FLT3 (fms related receptor tyrosine kinase 3): Kd 240.0 nM; Kd 200.0 nM
- FLT4 (fms related receptor tyrosine kinase 4): Kd 390.0 nM
- FRK (fyn related Src family tyrosine kinase): Kd 310.0 nM
- HCK (HCK proto-oncogene, Src family tyrosine kinase): Kd 440.0 nM
- KDR (kinase insert domain receptor): Kd 18.0 nM
- KIT (KIT proto-oncogene, receptor tyrosine kinase): Kd 580.0 nM; Kd 0.86 nM; Kd 38.0 nM; Kd 0.46 nM
- LCK (LCK proto-oncogene, Src family tyrosine kinase): Kd 260.0 nM
- LIMK2 (LIM domain kinase 2): Kd 500.0 nM
- LYN (LYN proto-oncogene, Src family tyrosine kinase): Kd 710.0 nM
- MAP2K5 (mitogen-activated protein kinase kinase 5): Kd 7.4 nM
- MERTK (MER proto-oncogene, tyrosine kinase): Kd 460.0 nM
- MET (MET proto-oncogene, receptor tyrosine kinase): Kd 560.0 nM; Kd 870.0 nM
- PDGFRA (platelet derived growth factor receptor alpha): Kd 0.49 nM
- PDGFRB (platelet derived growth factor receptor beta): Kd 0.29 nM
- PLK4 (polo like kinase 4): Kd 140.0 nM
- PTK6 (protein tyrosine kinase 6): Kd 70.0 nM
- RET (ret proto-oncogene): Kd 920.0 nM
- RIPK2 (receptor interacting serine/threonine kinase 2): Kd 290.0 nM
- SLK (STE20 like kinase): Kd 60.0 nM
- SRMS (src-related kinase lacking C-terminal regulatory tyrosine and N-terminal myristylation sites): Kd 400.0 nM
- STK10 (serine/threonine kinase 10): Kd 22.0 nM
- TGFBR2 (transforming growth factor beta receptor 2): Kd 320.0 nM
- TNK2 (tyrosine kinase non receptor 2): Kd 250.0 nM

Compound: Ki-20227
